# CDK5RAP2

Organism: Homo sapiens
Source: miEAA, NPInter mature

microRNAs (2):
hsa-miR-324-3p, hsa-miR-149-3p
